Organism: Homo sapiens
Source: Enrichr library DepMap WG CRISPR Screens Broad CellLines 2019
Set type: genes whose CRISPR knockout reduces the fitness of a cancer cell line
Resource: https://depmap.org/

Genes (269):
AAAS ACD ACOT12 ACTR3 ACTR5 ADAR ADPRS ANKS6 APC APLP1 ARID1A ARMC5 ASF1B ASNS ATG2A ATG9A ATMIN BCAN BET1 BHMT2 BOLA2 BORCS8 BRAT1 C3orf38 CACNA1A
CAMLG CAPNS1 CARM1 CBFB CBLN1 CCDC106 CCDC12 CCNE1 CDCA3 CDH5 CDK12 CEACAM6 CEBPA CENPP CEP97 CGB5 CIAO2A CIP2A CLDN6 CMIP COQ5 COQ7 CPAP CRX CSH2
CTBP2 CTU1 CWC25 CXCL17 CYB5R4 CYFIP1 CYP27B1 DDX19B DDX39B DIDO1 DIPK1A DMKN DMRTA2 DPPA5 DTX2 E2F3 EFR3A EID2 EID2B EIF2AK4 EIF3J ELP4 ESPN EXTL1 EXTL2
F2R FAHD2A FANCF FCGR1BP FDX2 FECH FEM1A FIS1 FOXL2 FRRS1 FSAF1 FUBP1 GEMIN2 GGN GOLGA8R GPI GPR17 GTF2F1 GTF2H2 GTF3C3 GTSE1 GUCA2A H2AC7 H2BC21 H4C3
HCRTR1 HMGN1 HNRNPA2B1 HNRNPUL2 HOMER3 HS6ST1 HYI IER3IP1 IFNLR1 IL22RA1 ILK INTS12 IRS2 ITGAV KBTBD2 KCNA10 KCNK4 KDF1 KIF20B KMT5A KRT6A KRTDAP LAIR2 LARP4 LCE1E
LCMT1 LGALS7B LIN54 LRWD1 LURAP1 MAEA MAP2K7 MAP3K7 MCRS1 MEAF6 MGAT1 MRPL1 MRPS2 MTRNR2L1 MYCBP MYG1 NCCRP1 NCOA4 NDUFAF7 NFATC2IP NFYA NPIPA5 NPIPB5 NPM3 NSMCE4A
NUDT17 NUP58 NXT1 ODAD1 OGFOD1 OR4N2 OR51I2 OSBP OVGP1 PABIR1 PALB2 PFAS PGM5 PGPEP1 PHF23 PI4KB PIGH PLEKHG2 PLEKHN1 PMM2 POTEI PPHLN1 PPME1 PRAMEF17 PRAMEF5
PRKAR1A PRODH2 PSMD9 PSPC1 PTGER3 PTGIR PTMA PXN RAB4A RAD1 RASD2 RBM15 RBM23 RBM4 RBX1 RDM1 REC8 RELA REXO2 RFC1 RHOA RIMKLA RMND5A RNASEH2A RNF103
RPP25L RPUSD3 RPUSD4 RYR1 SAA2 SAMD4B SDF2L1 SDHAF1 SETD1B SFR1 SGCE SLC22A17 SLC2A1 SLC3A2 SLC71A1 SLX9 SNRPA SNRPB2 SNX32 SOHLH1 SP2 SPOCD1 SPTSSA SULT2B1 SZT2
TAF12 TAF1A TEAD3 TEFM TGFA TGFBRAP1 TM2D1 TM2D2 TMEM127 TMEM64 TMEM82 TMT1A TRAF2 TRIM49C TRNAU1AP TRNP1 TSLIG3C TSSK3 TTC14 TTF1 TUFM TWF1 UBFD1 UCN UMPS
UPF3A USE1 UXS1 VPS72 WASHC3 WDTC1 WHAMM WWTR1 XPOT YPEL1 YTHDF2 ZBTB3 ZC3HC1 ZNF133 ZNF24 ZNF629 ZNF638 ZNF792 ZNHIT1

Set: 8-MG-BA
